Compound: PD227755
Species: Homo sapiens
Database: Probes & Drugs

Targets (12):
- ALDH1A1 (aldehyde dehydrogenase 1 family member A1): biochemical pActivity 4.45
- AMPC: biochemical pActivity 5.5
- CYP1A2 (cytochrome P450 family 1 subfamily A member 2): biochemical pActivity 4.9
- CYP2C19 (cytochrome P450 family 2 subfamily C member 19): biochemical pActivity 4.9
- CYP2C9 (cytochrome P450 family 2 subfamily C member 9): biochemical pActivity 6.9
- CYP3A4 (cytochrome P450 family 3 subfamily A member 4): biochemical pActivity 6.1
- HPGD (15-hydroxyprostaglandin dehydrogenase): biochemical pActivity 4.55
- KDM4E (lysine demethylase 4E): biochemical pActivity 4.55
- KMT2A (lysine methyltransferase 2A): biochemical pActivity 4.55
- MAPT (microtubule associated protein tau): biochemical pActivity 4.92
- MEN1 (menin 1): biochemical pActivity 4.55
- SMN1 (survival of motor neuron 1, telomeric): biochemical pActivity 6.2
